GO term: nose development
Species: Homo sapiens
Database: Gene Ontology annotations
Description: The process whose specific outcome is the progression of the nose over time, from its formation to the mature structure. The nose is the specialized structure of the face that serves as the organ of the sense of smell and as part of the respiratory system. Includes the nasi externus (external nose) and cavitas nasi (nasal cavity).
Identifier: GO:0043584
Synonyms: nasus development
Parent terms: is a sensory organ development; part of respiratory system development
Child terms with annotated genes: olfactory placode formation (3); nose morphogenesis (3)
Aspect: biological process
Evidence codes: IEA electronic annotation; IMP mutant phenotype; ISS sequence or structural similarity

Genes annotated directly (4):
- ALDH1A3 (aldehyde dehydrogenase 1 family member A3): involved in, IEA
- CHD7 (chromodomain helicase DNA binding protein 7): involved in, IMP PMID:15300250; IEA
- MSX1 (msh homeobox 1): involved in, ISS; IEA
- SMCHD1 (structural maintenance of chromosomes flexible hinge domain containing 1): involved in, IMP PMID:28067909; IMP PMID:28067911

Further genes annotated to more specific terms (6):
- SKI (SKI proto-oncogene)
- SIX1 (SIX homeobox 1)
- GLI3 (GLI family zinc finger 3)
- STRA6 (signaling receptor and transporter of retinol STRA6)
- PROX1 (prospero homeobox 1)
- SIX4 (SIX homeobox 4)
